regulation of humoral immune response
Homo sapiens, miEAA, miRPathDB GO Biological process mature

microRNAs (1):
- hsa-miR-335-5p
